Organism: Homo sapiens
Source: Enrichr library BioPlex 2017
Set type: proteins that physically interact with the named protein or belong to its complex
Resource: http://bioplex.hms.harvard.edu/

Genes (17):
AP2S1, GPR156, CPSF4L, SNX9, REPS1, ARFGAP1, AAGAB, AP2M1, LSR, FCHO1, RUNDC3A, GPBP1L1, ZBTB46, CLINT1, NECAP2, AMPH, INTS4

Gene list: AP2A2
